Griscelli syndrome type 2
Caenorhabditis elegans, Alliance of Genome Resources disease annotations

A Griscelli syndrome characterized by silvery gray sheen of the hair, hypopigmentation of the skin and immunodeficiency with or without neurologic impairment that has material basis in mutation in the RAB27A gene on chromosome 15q21.3.

Identifier: DOID:0060833
Synonyms: Griscelli-Prunieras syndrome type 2; Griscelli-Pruniéras syndrome type 2; Griscelli syndrome with hemophagocytic syndrome; GS2; hypopigmentation-immunodeficiency with or without neurologic impairment syndrome; PAID syndrome
Parent terms: is a Griscelli syndrome
Evidence codes: IEA electronic annotation

Associated genes (1):
- aex-6 (small monomeric GTPase): implicated via orthology, IEA based on RAB27A (Hsa)
